Gene list: BL2054 (ESR1)
Species: Homo sapiens
Database: Harmonizome dataset NURSA Protein Complexes
Set type: protein complex
Association: protein-protein complex associations by identification of protein in complex recovered using IP-MS
Measurement: protein complex by immuno-precipitation followed by mass spectrometry

Genes (54):
DSP, TUBB, SPTAN1, XPO4, HDAC1, HEATR5B, HSPA8, HNRNPA1, TUBB4B, UBR4, HSPA2, TUBA1C, LRRC15, CCAR2, IQGAP1, ZYX, C4B, ALYREF, HSPA6, CASP14, ESR1, STK3, U2AF1, HNRNPK, HSPB1,
HSPA1B, LMNA, PCBP1, RASSF2, HDAC2, VMAC, HSPA1L, SYNRG, PCBP2, GCN1, S100A7, FHL2, DDX17, TRIM21, UBA52, ANXA2, KCTD3, FLNA, TUBB2A, PARP1, AFTPH, DDX5, TUBA3E, SMARCA5, GAPDH,
NUMA1, HRNR, SMARCC2, EIF4A2
